Organism: Homo sapiens
Source: Harmonizome dataset PFOCR Pathway Figure Associations 2024
Set type: pathway
Association: protein-pathway associations extracted from figures in published literature
Measurement: association by literature curation

Genes (11):
ABCA1, ABCG5, ABCG8, ACAT2, APOB, APOBEC1, DGAT2, NPC1L1, PC, SAR1B, TG

Gene set: PMC2556568__F2
Molecular processes that handle – and mishandle – dietary lipids (Pathway Figure Optical Character Recognition, )
Study: PMC2556568
Link: https://pfocr.wikipathways.org/figures/PMC2556568__F2.html
